Organism: Mus musculus
Source: Alliance of Genome Resources curated wild-type expression
Aspect: anatomical structure

Genes expressed here (4):
- Phox2a (paired-like homeobox 2a): (TS21, immunohistochemistry) PMID:8922421
- Dbh (dopamine beta hydroxylase): (TS21, RNA in situ) PMID:8922421
- Rgs4 (regulator of G-protein signaling 4): (TS21, RNA in situ) PMID:14627646
- Isl1 (ISL1 transcription factor, LIM/homeodomain): (TS21, knock-in reporter) PMID:23906961

Structure: paracardiac ganglion
Identifier: EMAPA:36468
Parent terms: is a parasympathetic ganglion
